# ACUCAAA

Organism: Homo sapiens
Source: miEAA, miRBase Seed family mature

microRNAs (1):
- hsa-miR-888-5p
